PMC6985164-41598 2020 58290 MOESM3 ESM.xlsx-mRNA Up In SNF Subtype1-Hugo Symbol
Homo sapiens, Enrichr library Rummagene signatures

Study: PMC6985164
Set type: gene sets mined from supplementary tables of open-access papers
Resource: https://rummagene.com/

Labelled up (489):
A1CF, A4GNT, ABCC6, ACE2, ACER2, ACSM3, ADTRP, AIFM3, AKR1B10, AKR1B15, ALB, ALDH3A1, ALKAL2, ALPG, ALPI, ALPP, AMY1A, AMY1B, AMY1C, AMY2A, AMY2B, ANKRD40CL, ANKRD45, ANKS4B, ANO7,
ANXA10, ANXA13, APOA1, APOA4, APOBEC1, APOC3, AQP12A, AQP12B, AQP8, ARHGDIG, ASIC2, ATOH1, ATP13A4, ATP2A3, AXDND1, B3GNT7, B4GALNT2, BANF2, BEND4, BEX1, BEX2, BHLHA15, BMX, BPIFA1, BPIFB2,
BRINP3, BTBD17, C2CD4B, CA4, CA6, CACNA1B, CACNG6, CADPS, CALML3, CALN1, CAPN8, CAPN9, CARTPT, CCDC60, CCK, CCKBR, CCL15, CCL23, CCL24, CDH16, CDH17, CDH22, CDX1, CEL, CELA2A,
CELA2B, CELA3A, CELA3B, CEND1, CES3, CHAC1, CHP2, CHRM1, CHRM3, CHST5, CHST6, CIB4, CITED1, CLCA1, CLDN18, CLPS, CLRN3, CNNM1, COL11A2, COL28A1, COLGALT2, CPA1, CPA2, CPB1, CPS1,
CRABP1, CRACR2A, CRCT1, CREB3L3, CRISP3, CTRB1, CTRB2, CTRC, CTRL, CUZD1, CYP2B6, CYP3A5, DACH1, DAZ1, DAZ2, DAZ3, DAZ4, DAZL, DCAF8L1, DCAF8L2, DDC, DEFA5, DEGS2, DES, DIRAS2,
DKK4, DLGAP1, DLK1, DNAH2, DPPA2, DQX1, EDN3, ELAPOR1, ENAM, ENPP7, ENTPD8, EPHA7, EPHA8, ERP27, ESX1, EVX1, F11, F13B, F5, FABP2, FABP6, FAIM2, FAM217A, FAM3D, FBXW12,
FCGBP, FER1L6, FFAR2, FFAR4, FGF3, FGL1, FMO5, FMR1NB, FOLH1, FOLH1B, FOXA2, FOXH1, FZD9, GABRA2, GAD2, GAL3ST2, GAST, GATA5, GATM, GDF15, GHRH, GHRL, GJA8, GKN2, GNMT,
GP2, GP9, GPA33, GPC5, GPHA2, GPR20, GRIN1, GRIN2A, GSDMA, GSTA1, GSTA2, GSTA3, GSTA5, GUCA2A, GUCY2C, GYS2, HBA1, HBA2, HBE1, HCRT, HEPACAM2, HHIPL2, HOXC11, HOXC12, HOXD13,
HP, HPR, HR, HTR2B, HTR3A, IGF2, IGFALS, IHH, IL1R2, IL20, IMPA2, INHA, IQGAP2, ITLN1, ITLN2, KCNA6, KCNF1, KCNJ11, KCNK10, KCNK16, KCNK3, KIF19, KLHL32, KLK1, KLK12,
KLK15, KRTAP5-10, KRTAP5-2, KRTAP5-5, KRTAP5-7, KRTDAP, LAIR1, LAIR2, LCE3A, LCE3B, LCE3C, LCE3D, LCE3E, LCT, LECT2, LEFTY1, LGALS2, LGI1, LGR6, LHFPL3, LHX1, LRFN2, LRRC26, LRRC31, LRRC36,
LRRC66, LRRC7, LYPD8, MAGEA1, MAGEA10, MAGEA11, MAGEA12, MAGEA2, MAGEA2B, MAGEA3, MAGEA4, MAGEA6, MAGEA8, MAGEA9, MAGEA9B, MAGEB1, MAGEB2, MAGEB4, MAGEC2, MAT1A, MEP1A, MGAM2, MID2, MOGAT2, MROH5,
MS4A15, MS4A8, MSMB, MT1X, MT2A, MT4, MUC17, MUC2, MYH1, MYH4, MYH7B, MYLK2, MYO1A, MYO7B, MYOC, NEB, NELL1, NEU4, NEURL1, NEUROG3, NHERF4, NKX2-2, NKX6-2, NOS1, NOTUM,
NOX1, NPSR1, NPW, NPY4R, NPY4R2, NR0B2, NR1I2, NR5A2, NRG4, NXPE4, OLFM4, ORM1, ORM2, OTC, P2RX1, PAQR8, PASD1, PAX7, PCDH20, PCSK1, PCSK1N, PDE4C, PDIA2, PDX1, PGA3,
PGA4, PGA5, PHGR1, PIK3C2G, PIP5K1B, PIWIL1, PLA2G10, PLA2G1B, PLA2G4F, PLCB4, PLD5, PLEKHD1, PM20D1, PNLIP, PNLIPRP1, PNLIPRP2, PPBP, PPY, PRSS1, PRSS2, PRSS3, PRSS33, PRSS3P2, PRSS41, PSAPL1,
PTF1A, PTH2R, PTPRN2, RAB3C, RBFOX1, RBP4, RBPJL, REG1A, REG1B, REG3A, REG3G, REG4, REP15, RGS7, RLBP1, RNF17, RPL10L, RPL3L, S100A1, S100A7, S100A7A, S100A7P3, SAMD5, SCGB1C1, SCGB1C2,
SCGB2A1, SCGB2A2, SCGB3A1, SCN2A, SCNN1G, SEMG1, SEMG2, SERPINI2, SHD, SLC13A2, SLC14A1, SLC16A9, SLC17A4, SLC18A1, SLC19A3, SLC26A5, SLC26A9, SLC27A2, SLC28A2, SLC30A2, SLC39A5, SLC3A1, SLC4A4, SLC5A1, SLC5A8,
SLC6A20, SLC9A3, SLC9A4, SLIT1, SMIM24, SMPD3, SMYD1, SP7, SPAG6, SPINK4, SPINK6, SPRR2A, SPRR2B, SPRR2D, SPRR2E, SPRR2F, SPRR2G, SPX, SRRM4, SSX1, SSX2, SSX2B, SSX3, SSX4, SSX4B,
SSX5, SSX6P, SSX7, SSX8P, SSX9P, STAB2, STK31, STMN4, STRA8, SULT1C2, SULT1E1, SULT2A1, SYCN, SYN2, SYNM, SYT6, SYTL5, TAAR1, TAC1, TACR2, TBX10, TBX4, TDRD1, TEX11, TFF1,
TFF2, TFF3, TKTL1, TLDC2, TLX1, TLX3, TM4SF5, TMED6, TMEM52, TPSG1, TRIM40, TRIM50, TRPA1, TRPM5, TSPO2, TTBK1, TTLL6, TUBA3C, TUBA3D, TUBAL3, UGT2A3, UGT2B10, UGT2B11, UGT2B15, UGT2B17,
UGT2B28, UGT2B4, UGT2B7, UMOD, UNC13C, UPB1, UPK1A, VIP, VIPR1, VRTN, VSIG1, WNK4, WNT11, XK
